GZF3 (Gzf3p)
Saccharomyces cerevisiae, TFLink, small-scale evidence

Targets (13):
- AGP1 (amino acid transporter AGP1): array technology/partial DNA sequence identification by hybridization,tag visualisation by enzyme assay [Yeastract]; PMID 20385592, 15126393, 24170807
- CPS1 (Gly-Xaa carboxypeptidase): northern blot [Yeastract]; PMID 9171383, 24170807
- DAL5 (allantoate permease): array technology/partial DNA sequence identification by hybridization,northern blot,reverse transcription pcr [Yeastract]; PMID 9171383, 19104072, 24170807, 21246356
- DAL80 (Dal80p): tag visualisation by fluorescence [Yeastract]; PMID 26967983, 24170807
- DUR12 (bifunctional urea carboxylase/allophanate hydrolase): quantitative reverse transcription pcr [Yeastract]; PMID 30246534, 24170807
- DUR3 (Dur3p): array technology/partial DNA sequence identification by hybridization,quantitative reverse transcription pcr [Yeastract]; PMID 30246534, 20385592, 24170807, 21246356
- FUS1 (Fus1p): tag visualisation by enzyme assay [Yeastract]; PMID 24170807, 20333241
- GAP1 (amino acid permease GAP1): array technology/partial DNA sequence identification by hybridization,experimental interaction detection,northern blot,reverse transcription pcr,tag visualisation by enzyme assay [Yeastract]; PMID 29782489, 20385592, 9106207, 9171383, 24170807, 19380492 and 1 more
- GAT1 (Gat1p): array technology/partial DNA sequence identification by hybridization,chromatin immunoprecipitation assay,northern blot [Yeastract]; PMID 9171383, 19380492, 20385592, 24170807
- GPT2 (bifunctional glycerol-3-phosphate/glycerone-phosphate O-acyltransferase GPT2): array technology/partial DNA sequence identification by hybridization,chromatin immunoprecipitation assay,northern blot [Yeastract]; PMID 9171383, 19380492, 20385592, 24170807
- GZF3 (Gzf3p): array technology/partial DNA sequence identification by hybridization,tag visualisation by fluorescence [Yeastract]; PMID 26967983, 20385592, 16880382, 24170807, 21246356
- IME1 (transcription factor IME1): tag visualisation by enzyme assay [Yeastract]; PMID 20739709, 24170807
- UGA4 (Uga4p): array technology/partial DNA sequence identification by hybridization,northern blot,tag visualisation by enzyme assay [Yeastract]; PMID 9171383, 29058647, 24170807, 21246356
